Gene set: regulation of dopamine secretion
Species: Homo sapiens
Database: Harmonizome dataset GO Biological Process Annotations 2023
Description: Any process that modulates the frequency, rate or extent of the regulated release of dopamine. (Gene Ontology, GO_0014059)
Link: http://amigo.geneontology.org/amigo/term/GO_0014059
Set type: biological process
Association: gene-biological process associations from curated gene annotations
Measurement: association by literature curation

Genes (23):
- CHRNA4 (cholinergic receptor nicotinic alpha 4 subunit)
- CHRNB2 (cholinergic receptor nicotinic beta 2 subunit)
- DRD3 (dopamine receptor D3)
- DTNBP1 (dystrobrevin binding protein 1)
- FGF20 (fibroblast growth factor 20)
- GDNF (glial cell derived neurotrophic factor)
- KCNA2 (potassium voltage-gated channel subfamily A member 2)
- PRKN (parkin RBR E3 ubiquitin protein ligase)
- SNCA (synuclein alpha)
- SYT1 (synaptotagmin 1)
- SYT10 (synaptotagmin 10)
- SYT11 (synaptotagmin 11)
- SYT13 (synaptotagmin 13)
- SYT15 (synaptotagmin 15)
- SYT17 (synaptotagmin 17)
- SYT2 (synaptotagmin 2)
- SYT3 (synaptotagmin 3)
- SYT4 (synaptotagmin 4)
- SYT5 (synaptotagmin 5)
- SYT6 (synaptotagmin 6)
- SYT7 (synaptotagmin 7)
- SYT8 (synaptotagmin 8)
- SYT9 (synaptotagmin 9)
